Phenotype: decreased heart iron level
Species: Mus musculus
Database: Mouse Genome Informatics, Mammalian Phenotype annotations of single-gene genotypes
Description: reduction in the amount of iron present in the heart tissue
Identifier: MP:0020368
Synonyms: decreased cardiac iron level; reduced cardiac iron level; reduced heart iron level
Parent terms: is a abnormal heart iron level; is a decreased iron level

Genes whose perturbation gives this phenotype (2):
- Ireb2 (iron responsive element binding protein 2): Ireb2<tm1.1Eal>/Ireb2<tm1.1Eal> PMID:24896637
- Tmprss6 (transmembrane serine protease 6): Tmprss6<tm1Dgen>/Tmprss6<tm1Dgen> PMID:20200349
